Organism: Homo sapiens
Source: Harmonizome dataset GeneSigDB Published Gene Signatures
Set type: PubMedID
Association: gene-PubMedID associations by PubMedID of publication reporting gene signature
Measurement: association by data aggregation

Genes (57):
KRT5, SDCCAG8, DDIT4, SLC37A3, EIF5B, RTN1, SLC7A5, WWC3, ST3GAL5, ANKRD28, LDHA, CCNI, ITGA5, JPH4, DHX35, PLK3, SPATA20, CTNND1, MTPN, PATJ, CSNK1G3, ARHGEF17, PPHLN1, LOXL3, CDC14A,
PCDH1, RBL2, NUP50, SLC9D1, NUP62, EEIG1, TAF12, KLHL7, TACC1, ZNF395, CEP350, YIPF5, MBOAT2, ADAM12, NDRG1, SPATA13, ELAC2, AQP3, LIMK2, ERRFI1, PARP1, TRAPPC3, NUDCD3, CHMP2A, ANKZF1,
AMOTL2, ATP9B, PRPS2, CSTF3, GTF2A2, SURF6, TMEM263

Gene set: 19530251_suppinfo4
Study: PMID:19530251
Link: http://genesigdb.org/genesigdb/signaturedetail.jsp?signatureId=19530251_suppinfo4
